# ATP-dependent protein disaggregase activity

Organism: Saccharomyces cerevisiae S288C
Source: Gene Ontology annotations
Aspect: molecular function
Evidence codes: IDA direct assay; IEA electronic annotation

An ATP-dependent molecular chaperone activity that mediates the solubilization of ordered protein aggregates.

Genes annotated directly (2):
- CDC48 (AAA family ATPase CDC48): enables, IDA PMID:30675527; IEA
- HSP104 (chaperone ATPase HSP104): enables, IDA PMID:31027887

Identifier: GO:0140545
Parent terms: is a ATP-dependent activity; is a protein-containing complex destabilizing activity
